# AAAGCCA

Organism: Mus musculus
Source: miEAA, miRBase Seed family mature

microRNAs (1):
- mmu-miR-742-3p
